Organism: Homo sapiens
Source: ChEA3 tissue library, prostate
Content: genes co-expressed with the factor in samples of this tissue

Co-expressed genes (300):
ZNF184, PPA1, ZNF304, MFAP1, ABHD5, OLA1, TRMT5, PSMD1, NIFK, ZNF845, GRPEL2, TMEM126A, MED21, MTERF3, INTS2, PET117, DAD1, FASTKD5, CASP3, RANBP6, UTP3, KLHL11, POLR3B, POLR3F, PSMC1,
FAF2, NKRF, GDI2, VDAC2, TRMT10C, COPB1, EIF2S1, C18ORF21, ZNF256, ZNF416, RIPK2, LSM1, MRPL39, DNAJA1, SRPK1, ZBTB6, RAMAC, TSG101, SNRPB2, ALAS1, ZNF41, RINT1, NSF, PRELID3B, INTS13,
POLR2B, ZNF92, EMC7, LTV1, CGRRF1, MRPL58, TMEM126B, UBTD2, PSMD10, NECAP1, RARS1, MID2, TRIAP1, PDCD10, CSNK2A1, HCCS, CLINT1, MRPL35, RPS17, TP53RK, ANXA7, ATP5PF, POLR1C, ZBTB33, TIMM9,
CPSF3, NOL11, TXNL1, PSMC2, CISD1, TOMM70, APOBEC3B, PELO, NME2, ZSCAN16, RAB9A, UBE2L3, NDUFV2, ZNF468, RAN, ZNF627, ZNF134, UTP18, XRN2, MTNAP1, HSPA14, ZW10, RPL6, CCT8, EIF3M,
TOMM34, RP2, RNF34, ZNF286A, KDELR2, MAX, UBE4A, TMEM9B, OSER1, PSMD12, CHCHD1, PUS3, PSMA3, ZNF398, SLC39A9, RAB5IF, SMG8, CLP1, TTC1, CA5BP1, ECD, CFAP20, SUCLA2, ASB7, GTF2E1,
CCNT1, ASF1A, CLTC, PSMD14, CCT2, STARD7, PHKA1, KANSL2, FAM220A, CLCN4, ZNF547, TBC1D23, ACTR8, WDR75, PSMA2, ZNF57, COX16, EIF5, CCT4, RPS11, OSBPL11, WDR36, TMX2, ZFP1, CSTB,
NDUFAB1, RPS25, BZW1P2, MKKS, RTCB, ATP5PO, UTP15, FBXW11, PSMB1, PIGU, C21orf91, TAF11, PEX12, PSMA4, UQCC4, ZBTB9, FAM32A, ZNF211, CFAP298, PHB1, H2BC12, POC5, CRNKL1, GPN3, CSTF2,
ZNF443, VDAC1, NXT2, RPL36AL, KIFBP, COPS3, TFG, ARPP19, PSMA1, NOL7, PALB2, RAB8A, DHX40, FANCM, RPS15A, ABCB7, SLC61A1, ZNF749, NUDCD1, CSTF3, F2RL1, VPS35, ZNF28, GOLGA7, ADO,
NACA, ABHD17B, PPID, GTF2A2, EIF2B1, RAB10, SLC35B1, VBP1, ATG4A, AC006116.27, JADE3, PSMG2, EIF3H, PJA1, MRPS35, DIMT1, COPS4, API5, BCCIP, COA4, CBX1, ZNF317, TM2D2, AFG2B, MAK16,
KARS1, SLC9A6, THAP1, PPAT, ISCA1, SOD1, DDX50, RPS5, VAMP7, NIPA1, SELENOI, MFAP3, NGDN, WDR89, PRKAG1, MOCS2, ZNF805, ZNF658, ZNF79, ATP6V1D, AAR2, TBP, TFAM, PTRH2, TXLNG,
USP38, MRPS6, TALDO1, WDCP, RMP64, HTATSF1, RP11-111K18.1, IFTAP, ZNF420, SELENOT, CHMP2A, TOMM6, WDR43, FTSJ3, C11orf98, NAE1, SOCS4, BMS1, IGLV5-52, DNAJC9, PAK2, SRP14, EEF1E1, MCTS1, TMEM70,
PSMG1, DHX32, EIF4E2, CMAS, SLC35A2, ZBTB14, MYL12B, YTHDF1, FBXO28, CYCS, INTS8, TIMM23, MNAT1, MRPL13, NIPA2, TMEM238L, BAG4, ARMC1, DDX47, NDUFA12, PRELID1, RPS13, IGBP1, TGDS, YWHAZ

Transcription factor: ZNF823 (zinc finger protein 823)
